Organism: Homo sapiens
Source: miEAA, NPInter mature

microRNAs (58):
- hsa-miR-106a-3p
- hsa-miR-1205
- hsa-miR-1226-3p
- hsa-miR-1252-5p
- hsa-miR-1272
- hsa-miR-130a-3p
- hsa-miR-130b-3p
- hsa-miR-150-3p
- hsa-miR-182-3p
- hsa-miR-185-3p
- hsa-miR-18b-3p
- hsa-miR-1914-3p
- hsa-miR-200b-5p
- hsa-miR-200c-3p
- hsa-miR-2110
- hsa-miR-218-2-3p
- hsa-miR-22-3p
- hsa-miR-27a-3p
- hsa-miR-27b-3p
- hsa-miR-301a-3p
- hsa-miR-301b-3p
- hsa-miR-3138
- hsa-miR-3148
- hsa-miR-3164
- hsa-miR-3185
- hsa-miR-3187-3p
- hsa-miR-32-3p
- hsa-miR-320b
- hsa-miR-320c
- hsa-miR-320d
- hsa-miR-323a-3p
- hsa-miR-361-3p
- hsa-miR-374b-3p
- hsa-miR-374c-5p
- hsa-miR-375-3p
- hsa-miR-382-5p
- hsa-miR-4261
- hsa-miR-429
- hsa-miR-4295
- hsa-miR-4429
- hsa-miR-4458
- hsa-miR-4500
- hsa-miR-454-3p
- hsa-miR-544a
- hsa-miR-548t-5p
- hsa-miR-570-3p
- hsa-miR-595
- hsa-miR-627-5p
- hsa-miR-649
- hsa-miR-654-3p
- hsa-miR-655-3p
- hsa-miR-7-1-3p
- hsa-miR-7-2-3p
- hsa-miR-708-3p
- hsa-miR-802
- hsa-miR-873-5p
- hsa-miR-92a-2-5p
- hsa-miR-98-5p

microRNA set: PLEKHH1
